mitochondrial DNA depletion syndrome 16
Homo sapiens, Rat Genome Database disease ontology annotations

A mitochondrial DNA depletion syndrome characterized by infantile onset of fulminant hepatic liver failure that has material basis in homozygous mutation in the POLG2 gene on chromosome 17q23.3.

Identifier: DOID:0070446
Synonyms: mitochondrial DNA depletion syndrome 16 (hepatic type); MTDPS16
Parent terms: is a autosomal recessive disease; is a mitochondrial DNA depletion syndrome
Evidence codes: IAGP association of genotype and phenotype

Genes annotated directly (1):
- POLG2 (DNA polymerase gamma 2, accessory subunit): IAGP from OMIM
